19129520-TableS26
Homo sapiens, Harmonizome dataset GeneSigDB Published Gene Signatures

Study: PMID:19129520
Link: http://genesigdb.org/genesigdb/signaturedetail.jsp?signatureId=19129520-TableS26
Set type: PubMedID
Association: gene-PubMedID associations by PubMedID of publication reporting gene signature
Measurement: association by data aggregation

Genes (33):
ATP8B4 BIRC3 BST2 CD52 CLEC2B COX6B1 CRHBP CYBRD1 GIMAP6 GPC5 GUCY1A1 GUCY1B1 H1-0 H1-2 H2AC8 H2BC8 HLA-E HOXB3 HOXB6 KLF2 MLLT3 MMRN1 MPL NPR3 NRIP1
PCDH9 PGM5 RHOQ ROBO4 SPINK2 TEAD2 TIPARP ZFAND3
